error-free translesion synthesis
Sus scrofa, Gene Ontology annotations

The conversion of DNA-damage induced single-stranded gaps into large molecular weight DNA after replication by using a specialized DNA polymerase or replication complex to insert a defined nucleotide across the lesion. This process does not remove the replication-blocking lesions but does not causes an increase in the endogenous mutation level. For S. cerevisiae, RAD30 encodes DNA polymerase eta, which incorporates two adenines. When incorporated across a thymine-thymine dimer, it does not increase the endogenous mutation level.

Identifier: GO:0070987
Parent terms: is a translesion synthesis
Aspect: biological process
Evidence codes: IBA biological aspect of ancestor; IEA electronic annotation

Genes annotated directly (3):
- POLD1 (DNA polymerase delta 1, catalytic subunit): involved in, IEA
- REV1 (REV1 DNA directed polymerase): involved in, IBA
- POLDIP2 (DNA polymerase delta interacting protein 2): involved in, IBA; IEA
